# GOBP_BILE_ACID_SIGNALING_PATHWAY

Organism: Homo sapiens
Source: MSigDB 2026.2.Hs, GO biological process

bile acid signaling pathway

Members (6):
- GNAS (GNAS complex locus)
- GPBAR1 (G protein-coupled bile acid receptor 1)
- MRGPRE (MAS related GPR family member E)
- MRGPRX4 (MAS related GPR family member X4)
- NR1H4 (nuclear receptor subfamily 1 group H member 4)
- VDR (vitamin D receptor)

Exact source: GO:0038183
